Organism: Homo sapiens
Source: miEAA, NPInter precursor

microRNAs (2):
- hsa-mir-1301
- hsa-mir-122

microRNA set: DLST
